Organism: Homo sapiens
Source: Enrichr library Rare Diseases AutoRIF ARCHS4 Predictions
Set type: genes associated with a disease
Resource: https://amp.pharm.mssm.edu/geneshot/

Genes (200):
ABR ACOD1 ADAMDEC1 ADGRB2 ADORA2A ADPRH AGAP2 AMPD3 APLP1 APOL3 ARHGEF10L ARHGEF11 ARL8A ASPNAT ATP1A3 ATP2B2 ATP6V0A1 B3GAT1 BCL3 BRSK1 BSN C1QA C1QB C1QC C3AR1
CADM3 CALM1 CALM3 CAMK2A CAMKK2 CCL15-CCL14 CCR5 CD274 CD40 CD68 CD80 CD83 CEND1 CH507-9B2.1 CHMP4B CLIP2 CLIP3 CLSTN3 CPLX2 CSF1R CTSH CTSZ CYRIA CYTH1 DAGLA
DHX58 DLGAP3 DNAJB2 DNM1 EBI3 EHD1 EPB41L3 FAIM2 FAM131B FAM163B FBXL16 FBXO41 FCGRT GABBR1 GAS7 GBP1 GBP4 GDI1 GNAO1 GPR132 GPR137B GPR84 GRAMD1A GRIN1 GRINA
HLA-DRB1 HPCAL4 IDO1 IDS IGSF8 IL10RA IL1RN IL27 IQSEC1 IRF5 ISG20 ITPK1 KCNA2 KCNAB2 KCNC1 KCNJ9 KCNQ2 KIAA0513 KIF1A KIF5A LAP3 LGALS9 LGI3 LILRB1 LILRB2
LILRB4 LMTK3 LYNX1 MAN2B1 MAP1LC3A MAPK8IP1 MAPK8IP2 MAPRE3 MSC MX1 NAPA NAPB NCDN NCS1 NDRG2 NDRG4 NEURL3 NFKB1 NFKB2 NFKBIE NINJ1 NRXN2 OAS2 OASL OGFR
PACSIN1 PDZD4 PFKFB3 PHYHIP PLD3 PLEKHM2 PLEKHO1 PPP1R16B PPP1R9B PRKAR1B PSD PTK2B RAB11B RAB3A RAB6B RALGDS RAPGEF1 RASSF4 RELB RFTN1 RGL1 RIMS3 RNF19B RP5-1187M17.10 RPH3A
SCAMP5 SIGLEC1 SIRPA SLAMF1 SLAMF7 SLAMF8 SLC12A5 SLC15A3 SLC17A7 SLC1A2 SLC22A17 SLC2A6 SLC43A2 SLC6A1 SLC6A17 SLC8A2 SLCO2B1 SNAP25 SNN SOCS1 SPOCK2 SPTBN4 SQOR SRC STX1B
STXBP1 SYN1 SYN2 SYP SYT11 TAP1 THRA TLE5 TMEM151B TMEM59L TNF TNFRSF14 TNFRSF1B TNIP1 TOLLIP TPPP TRAF1 TSPAN33 TUBB4A TYMP USF2 VAMP2 WBP2 ZC3H12A ZMIZ2

Gene list: Dancing eyes-dancing feet syndrome
